GO term: endonucleolytic cleavage in ITS1 to separate SSU-rRNA from 5.8S rRNA and LSU-rRNA from tricistronic rRNA transcript (SSU-rRNA, 5.8S rRNA, LSU-rRNA)
Species: Schizosaccharomyces pombe
Database: Gene Ontology annotations
Description: Endonucleolytic cleavage between the SSU-rRNA and the 5.8S rRNA of an rRNA molecule originally produced as a tricistronic rRNA transcript that contained the Small SubUnit (SSU) rRNA, the 5.8S rRNA, and the Large SubUnit (LSU) rRNA, in that order, from 5' to 3' along the primary transcript.
Identifier: GO:0000447
Parent terms: is a endonucleolytic cleavage of tricistronic rRNA transcript (SSU-rRNA, 5.8S rRNA, LSU-rRNA); part of maturation of SSU-rRNA from tricistronic rRNA transcript (SSU-rRNA, 5.8S rRNA, LSU-rRNA); part of maturation of 5.8S rRNA from tricistronic rRNA transcript (SSU-rRNA, 5.8S rRNA, LSU-rRNA)
Aspect: biological process
Evidence codes: IBA biological aspect of ancestor; IDA direct assay; IMP mutant phenotype; ISO sequence orthology

Genes annotated directly (13):
- pop8 (RNase P and RNase MRP subunit Pop8): involved in, IDA PMID:25401760
- rpl701 (RNase MRP subunit, ribosomal protein L7-like Rpl701): involved in, IDA PMID:25401760
- rpp21 (RNase MRP subunit): involved in, IDA PMID:25401760
- rpp40 (Rnase P subunit): involved in, IDA PMID:25401760; IBA
- rmp1 (ribonuclease MRP complex subunit): involved in, IDA PMID:25401760
- enp1 (bystin family U3 and U14 snoRNA associated protein): involved in, ISO
- pop100 (Rnase P/MRP subunit): involved in, IDA PMID:25401760; IBA
- utp24 (rRNA endonuclease Utp24): involved in, IMP PMID:29641590; IBA
- pop5 (Rnase P/MRP subunit Pop5): involved in, IDA PMID:25401760
- pop7 (Rnase P/MRP subunit Pop7): involved in, IDA PMID:25401760
- pop23 (Rnase P/MRP subunit): involved in, IDA PMID:25401760
- rpp1 (RNA-binding RNA processing protein Rpp1): involved in, IDA PMID:25401760
- pop4 (Rnase P/MRP subunit): involved in, IDA PMID:25401760

Genes annotated directly: involved in, IBA (7):
- rrs1 (ribosome biogenesis protein Rrs1)
- rcl1 (rRNA processing protein)
- kri1 (krr family protein)
- rrp9 (U3 snoRNP-associated protein Rrp9)
- nop9 (RNA-binding protein Nop9)
- rps21 (40S ribosomal protein S21)
- esf2 (U3 snoRNP-associated protein Esf2)
